Organism: Mus musculus
Source: miEAA, GO Annotations indirect mature

microRNAs (3):
- mmu-miR-5101
- mmu-miR-669b-5p
- mmu-miR-181b-5p

microRNA set: male germ cell proliferation (GO:0002176)
